GO term: notochord regression
Species: Mus musculus
Database: Gene Ontology annotations
Description: The developmental process in which the structure of the notochord is destroyed in an embryo.
Identifier: GO:0060032
Parent terms: is a anatomical structure regression; part of notochord morphogenesis
Aspect: biological process
Evidence codes: IGI genetic interaction

Genes annotated directly (2):
- Gli2 (GLI-Kruppel family member GLI2): acts upstream of or within, IGI with Gli1 PMID:10725236
- Gli1 (GLI-Kruppel family member GLI1): acts upstream of or within, IGI with Gli2 PMID:10725236
